Organism: Mus musculus
Source: miEAA, GO Annotations indirect mature

microRNAs (1):
mmu-miR-3102-5p

microRNA set: riboflavin kinase activity (GO:0008531)
